PROPOFOL
Homo sapiens, DGIdb

Targets (31):
- GABRA1 (gamma-aminobutyric acid type A receptor subunit alpha1): positive modulator; ChEMBL, PharmGKB
- TRPV4 (transient receptor potential cation channel subfamily V member 4): inhibitor; GuideToPharmacology
- SCN9A (sodium voltage-gated channel alpha subunit 9): PharmGKB
- GABRG2 (gamma-aminobutyric acid type A receptor subunit gamma2): positive modulator; ChEMBL
- UGT1A9 (UDP glucuronosyltransferase family 1 member A9): PharmGKB
- NOS2 (nitric oxide synthase 2): NCI
- GABRD (gamma-aminobutyric acid type A receptor subunit delta): positive modulator; ChEMBL
- FAAH (fatty acid amide hydrolase): TTD
- SCN2A (sodium voltage-gated channel alpha subunit 2): TEND, TdgClinicalTrial
- GABRB2 (gamma-aminobutyric acid type A receptor subunit beta2): positive modulator; ChEMBL, TEND, TdgClinicalTrial
- DRD2 (dopamine receptor D2): PharmGKB
- KCNH2 (potassium voltage-gated channel subfamily H member 2): NCI
- GABRB3 (gamma-aminobutyric acid type A receptor subunit beta3): positive modulator; ChEMBL, TEND, TdgClinicalTrial
- GABRG1 (gamma-aminobutyric acid type A receptor subunit gamma1): positive modulator; ChEMBL
- GABRA6 (gamma-aminobutyric acid type A receptor subunit alpha6): positive modulator; ChEMBL
- GABRA2 (gamma-aminobutyric acid type A receptor subunit alpha2): positive modulator; ChEMBL, PharmGKB
- HTR2A (5-hydroxytryptamine receptor 2A): PharmGKB
- SCN4A (sodium voltage-gated channel alpha subunit 4): TEND, TdgClinicalTrial
- TRPV1 (transient receptor potential cation channel subfamily V member 1): NCI
- CYP2C9 (cytochrome P450 family 2 subfamily C member 9): PharmGKB
- GABRA5 (gamma-aminobutyric acid type A receptor subunit alpha5): positive modulator; ChEMBL
- GABRP (gamma-aminobutyric acid type A receptor subunit pi): positive modulator; ChEMBL
- NOS1 (nitric oxide synthase 1): NCI
- GABRE (gamma-aminobutyric acid type A receptor subunit epsilon): positive modulator; ChEMBL
- GABRA4 (gamma-aminobutyric acid type A receptor subunit alpha4): positive modulator; ChEMBL
- ENO2 (enolase 2): NCI
- GABRB1 (gamma-aminobutyric acid type A receptor subunit beta1): positive modulator; ChEMBL
- GABRG3 (gamma-aminobutyric acid type A receptor subunit gamma3): positive modulator; ChEMBL
- APP (amyloid beta precursor protein): NCI
- GABRQ (gamma-aminobutyric acid type A receptor subunit theta): positive modulator; ChEMBL
- GABRA3 (gamma-aminobutyric acid type A receptor subunit alpha3): positive modulator; ChEMBL
